# negative regulation of germ plasm oskar mRNA localization

Organism: Drosophila melanogaster
Source: Gene Ontology annotations
Aspect: biological process
Evidence codes: IMP mutant phenotype

Any process that stops, prevents, or reduces the frequency, rate or extent of a process in which oskar mRNA is transported to, or maintained in, the germ plasm.

Genes annotated directly (1):
- klar (klarsicht): involved in, IMP PMID:25049271

Identifier: GO:0045855
Synonyms: down regulation of germ plasm oskar mRNA localization; down-regulation of germ plasm oskar mRNA localization; downregulation of germ plasm oskar mRNA localization; negative regulation of germ plasm oskar mRNA localisation
Parent terms: is a regulation of germ plasm oskar mRNA localization; is a negative regulation of intracellular mRNA localization
Regulates: negatively regulates germ plasm oskar mRNA localization
